Organism: Homo sapiens
Source: Enrichr library OMIM Expanded
Set type: genes associated with a disease
Resource: http://www.omim.org/downloads

Genes (94):
ADCY1, ADCY2, ADCY5, ADORA2A, ADRB2, AHR, AIP, AKAP13, APC, ARHGEF4, ARNT, ATP1A3, AXIN2, BUB1, CAV1, CAV3, CCND1, CDK1, CDX2, CEBPA, CGA, CREB1, CREBBP, CRHR1, CSNK2A1,
CSNK2A2, CTBP1, CTNNB1, CXCR2, DRD1, DRD2, DRD5, DYT13, DYT15, DYT17, DYT7, EGFR, EP300, FOS, FUS, GCH1, GIPC1, GNAI2, GNAQ, GNAS, GTF2B, HDAC2, HMGA2, HNF1A, HNF1B,
HNF4A, HSP90AA1, IGF1R, IQGAP1, JAK1, JAK2, KPNA2, LHB, LHCGR, MEN1, NCOR2, NFKB1, NHERF1, NR2F1, OPRD1, PIK3R1, PLAG1, POU2F1, PPARA, PPP2CA, PRKACA, PRKRA, PTGIR, PTK2, PTPN13,
PTPRK, PTPRU, RELA, RGS18, SCP2, SGCE, SLC2A1, SMAD1, SPR, STAT3, TAF1, TBC1D24, TFAP2A, THAP1, THRA, TOR1A, TSHB, TSHR, VIPR1

Set: dystonia
